idiopathic juvenile osteoporosis
Homo sapiens, Alliance of Genome Resources disease annotations

An osteoporosis with no known cause that is characterized by pain in the back and extremities, walking difficulties, multiple fractures, and radiological evidence of osteoporosis.

Identifier: DOID:12559
Synonyms: childhood-onset primary osteoporosis; idiopathic osteoporosis; juvenile osteoporosis; juvenile primary osteoporosis
Parent terms: is a osteoporosis
Evidence codes: IAGP association of genotype and phenotype; IEA electronic annotation

Associated genes (2):
- MTNR1A (melatonin receptor 1A): implicated via orthology, IEA based on Mtnr1a (Mmu)
- LRP5 (LDL receptor related protein 5): implicated, IAGP PMID:22487062
